bilirubin transmembrane transporter activity
Bos taurus, Gene Ontology annotations

Enables the transfer of bilirubin from one side of a membrane to the other. Bilirubin is a linear tetrapyrrole produced in the reticuloendothelial system from biliverdin and transported to the liver as a complex with serum albumin. In the liver, bilirubin is converted to bilirubin bisglucuronide, which is excreted in the bile.

Identifier: GO:0015127
Parent terms: is a dicarboxylic acid transmembrane transporter activity
Aspect: molecular function
Evidence codes: IEA electronic annotation

Genes annotated directly (1):
- ABCC2 (ATP binding cassette subfamily C member 2): enables, IEA
